Disease: rhabdomyosarcoma
Species: Homo sapiens
Database: GenCC gene-disease validity submissions
Identifier: MONDO:0005212

Genes (8):
- PMS2 (PMS1 homolog 2, mismatch repair system component): moderate (autosomal recessive, Genomics England PanelApp) PMID:27050224
- CDKN1C (cyclin dependent kinase inhibitor 1C): moderate (autosomal dominant, Genomics England PanelApp)
- HRAS (HRas proto-oncogene, GTPase): moderate (autosomal dominant, Genomics England PanelApp)
- NBN (nibrin): moderate (autosomal recessive, Genomics England PanelApp)
- MSH2 (mutS homolog 2): moderate (autosomal recessive, Genomics England PanelApp)
- BUB1B (BUB1 mitotic checkpoint serine/threonine kinase B): moderate (autosomal recessive, Genomics England PanelApp)
- MSH6 (mutS homolog 6): moderate (autosomal recessive, Genomics England PanelApp)
- MLH1 (mutL homolog 1): moderate (autosomal recessive, Genomics England PanelApp)
